# Aristolochic acid

Organism: Homo sapiens
Source: DSigDB
Evidence: ChEMBL activity

Targets (2):
- MAPT (microtubule associated protein tau): Potency 14125.4 nM; Potency 12589.3 nM; Potency 17782.8 nM
- NFE2L2 (NFE2 like bZIP transcription factor 2): Potency 11582.1 nM
